Phenotype: wing pouch
Species: Drosophila melanogaster
Database: FlyBase phenotype annotations (phenotypic class, or the anatomical structure affected)
Description: Region of dorsal mesothoracic disc that will develop into the wing blade. Its boundary is delimited by folds in the third instar disc epithelium. The cells in this region can also be distinguished from surrounding cells in the third instar disc by their basal accumulation of lipid granules. The wing pouch is bisected by the anterior-posterior compartment boundary of the disc.
Identifier: FBbt:00006029
Synonyms: wing primordium
Parent terms: is a primordium; is a cuboidal/columnar epithelium; part of wing disc
Child terms with annotated genes: presumptive wing vein (4)

Genes whose perturbation gives this phenotype (10):
- ap (apterous): ap<56f> PMID:17634192
- smo (smoothened): smo<3> (somatic clone) PMID:21490725
- trol (terribly reduced optic lobes): trol<JO271.49> (larval stage) PMID:36343860
- dco (discs overgrown): dco<3> PMID:20979026
- sd (scalloped): sd<ΔB> (somatic clone)
- promL (prominin-like): promL<A3-1> PMID:34890558
- Kdm5 (Lysine demethylase 5): Kdm5<140> (wandering third instar larval stage) PMID:31862793
- vg (vestigial): vg<CL1> PMID:31425502; vg<83b27-R> (somatic clone) PMID:18258486
- bi (bifid): bi<1> PMID:18171611; bi<1> (heat sensitive) PMID:18171611; bi<ΔP2-P3w> (heat sensitive) PMID:18171611
- crol (crooked legs): crol<k05205> (somatic clone) PMID:18614577

Further genes annotated to more specific terms (4):
Paics, for, cv, cv-c
